Organism: Homo sapiens
Source: Harmonizome dataset ENCODE Transcription Factor Binding Site Profiles
Set type: transcription factor binding site profile
Association: gene-transcription factor binding site profile associations by binding of transcription factor near transcription start site of gene in cell line
Measurement: transcription factor DNA-binding by ChIP-seq

Genes (2857):
LRR1, LOC391322, RPLP1, TRAP1, NUDT5, CS, SLC25A3, ACO2, SNORD29, SNORD46, MAPK1, MCM4, PTGES2, MZT2A, NCDN, GART, SCAF4, FBXL13, MRPS27, CREB3L4, PAIP2, MIR1292, UBE2D4, NR6A1, SCAND1,
PDCD4, ASNS, CRLF3, MCM3, UTP3, RNF138, CCDC90B, MIR3175, EEF2, VMA22, RANGAP1, THOC5, SLC29A2, TXNL4A, NDUFA11, TMEM106B, KPNA2, ERICH1, FGFBP3, SDCCAG8, ARL2-SNX15, IPPK, ST7-OT4, RHBDD1, PRR14L,
GTF2H1, PAAF1, MIR4426, MRPL49, SACM1L, CDKL1, MRRF, MTHFD2, SEC31A, PARP12, LOC100288069, BOP1, ZNF628, QSOX2, RPS14, ZNF76, SNAP47, KANSL2, MARS2, RUVBL1, NDUFAF2, CISH, GPN3, NME7, CITED2,
SPHK1, PTCD1, TSR1, CCDC124, MLH1, CBLL1, TLCD1, CEBPG, INKA2, DNPH1, PET117, LOC440600, PEX10, CFL1, DIAPH1, SNRNP200, TOP1, RPL29, ANAPC13, POLE3, TENT4B, METAP1D, CENPU, CTCFL, UBR4,
SPEN, TSTD2, INTS10, LRP8, ALKBH4, RRM2, DYNLT4, GCLM, TSNAX, CCDC12, SUPV3L1, PSMA3, CCDC148, POLR3B, WDR43, ZNF33A, GPATCH4, RCC2, NDUFAF5, TBL1XR1, TNPO3, ZNF595, RAB11A, ANAPC1, SNX17,
SMIM19, GLRX5, MMS19, ATP5PF, ANAPC16, PHB2, TRNT1, GDAP2, ACCS, ADCK5, HEMK2, PCK2, BCOR, HIGD2A, MTERF3, SNORD76, RPS5, G3BP2, FBXL4, RBM26-AS1, AASDH, PLD6, LARS2, RHEB, RAD1,
SNF8, XPC, CAD, MAT2A, MRPS25, MLLT10, CLP1, RSL1D1, PFDN2, CHAC1, GATD3, NUCLEOLIN, APEH, AFG3L2, RTN4, PPAN-P2RY11, MIR3656, TOR1AIP1, SMC3, EIF3A, XIST, BRWD1-AS1, PARK7, CSE1L, LRRC40,
REV1, KLHL15, MAP3K12, CDKL3, HDAC5, HSPA8, IER5, MIR141, CHD1L, HSD11B1L, EYA3, ARID1A, DDX19A, ERI3, RPL19, PMVK, RPL5, SLC7A1, ZNF718, CYB561A3, NAMPT, ERMARD, FAM133B, MBTPS1, HAGHL,
BCL7C, ENO1-AS1, NOC2L, NT5C, PWP1, DUT, ZNHIT2, ERAL1, SRSF1, HNRNPL, CRCP, CLPB, SHC1, USE1, SNORD15A, ARHGAP11B, USPL1, YTHDF2, MIR4664, RPS27A, ZNF22, C14orf39, WDR18, KANSL3, MEIS2,
MFSD8, CEP170, SCAP, ECE2, NUS1, IVNS1ABP, PAK2, APOM, LSM14B, MIPEP, FTSJ1, IARS1, TIMMDC1, C10orf71, ANKRD37, OGFOD3, ARL3, LIAS, PPIF, APRT, MRPS17, C5orf24, SELENOH, SNORA44, RPL34,
ZNF565, GNL3, PDCD11, U2AF2, MGC72080, DCXR, PARP1, FNTA, MIR4258, RPS3, TAMM41, ARRDC2, SNORD75, CZIB, SRD5A1, CCT8, CLN3, MIR3912, RNF44, RPL35, ISG20, DDX3X, KCTD20, TCERG1, LOC100507346,
LOC100131564, OXSM, SDHAF3, SPAG9, MED20, NRARP, LDHA, TPI1P2, CCNT2, SIRAL2, ADPRS, RAB10, POLR1C, GCN1, ESD, KDM4C, DCUN1D4, MRPS14, DALRD3, ECPAS, HTATIP2, TTI1, SERP1, DR1, CEP83,
TIMM8B, MRPL24, MAN1B1, SSU72, GLB1, DHX35, CAAP1, SCFD2, RNH1, BTF3L4, DCAF17, FOXO3, PCBP1, RPL27, SF3B5, SLTM, DNAJB2, SRP9, GRWD1, G3BP1, RPS15, PRMT5, PUS1, NCOA5, HSPE1-MOB4,
ABCC4, HNRNPA0, ARF6, CEP85L, DFFA, RPL37A, VMAC, WDR26, PPP4R3A, PITHD1, CYP20A1, PRPF4, RBM43, SNORA26, HPS4, DENND4A, LIMD1, CPNE1, ESF1, EIF4EBP1, MIR4727, SLC25A5-AS1, MRPL4, ID1, NPAT,
TSFM, IPMK, ZNF394, DNAJA3, CDK6, NEFH, SSR3, HIRA, SNORD105, TSNAX-DISC1, IMP4, GANC, HNRNPUL2, MRPL15, PPOX, GABPB1-IT1, DKC1, PPP1R3E, SNORA78, AHI1-DT, COIL, SNORD42B, LOC100507634, ZNF639, MASTL,
PGRMC2, ICE2, MAGOHB, SUB1, NOC3L, SLC19A1, MIR718, RNF139, METTL25B, CDK4, RPL9, COA7, CDK9, ZC3H7B, NMRAL1, SIRAL1, MXD1, CCT2, ZNF706, ATAD2, L3HYPDH, NOP10, LOC100507250, ZNF512, SINHCAF,
TRA2A, ALG13, SREBF1, RPS9, TYMSOS, FKBP5, UCK2, PIK3IP1, ING5, DNLZ, SNORA48, ACLY, CPEB1, CAMKMT, PILRB, MIR3960, HMGCS1, QPCTL, KHK, CDK10, HCFC1R1, MIR762, PPP3CC, FASTKD4, ZCCHC7,
SERF2-C15ORF63, CTU2, RIBC1, LETM1, BCS1L, TARBP2, PMM2, DPH1, MTHFS, RAB33B, NAF1, TOR1A, PREPL, NSUN4, HDHD5-AS1, NOP58, CD320, RPL36A, LOC644961, YWHAE, NAA25, TAF9, SLC39A6, UBE2L3, KPNB1,
TTC13, PGP, RPL13A, ASPH, SNHG12, SETMAR, FAM168B, MXD3, ZNF22-AS1, RAB5A, CDC7, DDX55, TPTEP1, MAPKAPK5, SUV39H2, SFI1, HMMR, MIR4441, AHCTF1, LOC100505549, GMPS, TRIM59, KATNBL1, GRB10, DHX40,
ENKUR, SNORD36B, SOX12, MRPS2, CMTR2, JADE2, B3GAT3, GUF1, ACBD6, YBEY, SLC33A1, SUGP2, RAPGEF6, MZT1, STIP1, COLGALT1, YARS1, RBM14, LINC01011, ASCC1, EIF2S2, EI24, OSTC, RPL7A, ANKMY2,
EIF5A, UBE2D2, EPS15, ENY2, PEX6, CNPY2, HERC1, MUC1, SNU13, PSMD5, UBA6, CHCHD5, SUGT1, PRSS21, ANTKMT, RCCD1, MTR, DNAJA1, HDGF, SPHK2, MIR153-1, MAST2, SMCHD1, GID8, ADSS2,
RBKS, AIMP1, LRRC8D, CCDC6, POP1, MRPL48, DRG2, NUDCD3, CEBPZ, DPAGT1, SLC25A28, S100A13, ZDHHC5, ZNF23, MIR4470, SECISBP2, JADE1, OGDH, MAPDA, WDR45, CDC123, FNDC3A, HACD2, LRRC41, CRKL,
IMPA2, THOP1, DUSP1, JOSD2, EIF3B, TRPM7, EIF4A1, TTF2, POLH, TSLIG3A, CISD1, COPS7A, TIMM17B, LTV1, IGSF9, ACTL6A, PMS2, RNASEH2B, SOCS2, ZSWIM7, RPS27, DPH7, RBM28, ZNF687, CCDC78,
RAN, TMEM129, NME2, C19orf12, POLR3K, LMLN, RAD18, SREK1, PCCB, SNRPD2, PTPN4, ZP3, METTL1, PEX12, ADSL, MCM8, GRHPR, LOC256880, MDC1, RPL23, RPL13AP5, SRSF7, ZNF280B, NUDT15, ZNF460,
MIR4519, TBCB, TCAIM, DIP2A, CAPRIN1, BCAS3, ATP6V1D, TCP1, PSMA5, MCTS2, TMEM268, RACGAP1, UBE2D3, RPLP0, TRMT112, AP4M1, SNORD74, FOSL1, TERF2IP, SNORA21, PNPO, SURF6, GBE1, OLA1, CAND1,
SNRPE, LINC00471, DDX42, UCP2, TOR4A, SLC33A2, ABCE1, LIPT1, RCC1, DBIL5P, SNORD110, MKRN3, BAGE, NGLY1, FEN1, LAMTOR2, LOC100506469, CLHC1, CDK13, ALG3, CHTOP, PIERCE1, HIBADH, SUPT3H, UBE2Q2,
SMIM11, COMTD1, SPRYD4, TEX10, LOC100130691, CCDC71L, SLC22A4, CPSF4, PLXNB3, RCOR3, RBM25, TUBA1B, DIPK2A, PBRM1, COQ8A, PTGES3, BOLA3-DT, CLNS1A, MIR3913-1, TTC27, SNRPD1, LINC01465, WARS2, SETD5, C9orf40,
FBXO4, LRPPRC, RPS10-NUDT3, YIPF3, RCSD1, TACC3, PELP1, YRDC, FAM78A, DNA2, SNORD49A, CCND2, PRDX5, DPY19L3, THOC1, PCOTH, FUCA2, ELK4, ERCC1, BCAT1, DARS1, FXN, LARS1, MIR4449, TPT1,
TRIM37, HNRNPK, FBXO30, ALG8, LMBRD2, PUSL1, ZFAS1, PNO1, NOP14, CUL4A, NADK2, DDX21, HNRNPD, TMEM41A, CCDC85B, THBS3, SPN, YJU2, DDX54, HDAC4, TPX2, ANKRD17, SLC25A32, GOLGA8A, ASH1L,
FAM162A, TSEN15, SNORD12, RBM27, HNRNPH3, PAK1IP1, SNORD18A, CCDC88C, STAG1, DLEU1, SLC16A6, MEPCE, PRDX6, SRM, HBP1, ZCWPW1, CCNL1, EPCIP-AS1, TDRD3, MIRLET7I, HES4, SNORA84, GSR, DDX1, MYO19,
DYNC2I1, GTF2I, FBXO45, MKRN2, CEP192, PWP2, TOMM40, RPF2, USP36, ALKBH2, ST6GAL1, MIR4784, ZNF696, PSMB2, LINC01547, AAGAB, SRSF3, C1GALT1, XPO4, OIP5-AS1, DDX39B, CCT4, TMEM186, ERH, SEC24C,
COMT, CFL1P1, MRPL50, SPG11, NAA15, BTAF1, CAP1, SEC24A, NDUFV3, PPP1R13L, DDX5, GAPDH, DDX50, SEC22C, FOXRED2, SNORD12B, DGCR8, KIF20B, CENPF, SLC9B1, TATDN1, SF3B6, EEF1D, SLC1A5, PRDX1,
SRSF10, MSL2, CFAP97, EEF2K, PCBD2, SRCAP, TMEM250, TM4SF19-DYNLT2B, NDC1, SLC39A9, TRIM44, POGLUT1, UROD, ZNF207, UBE2B, TUG1, C9orf85, ZKSCAN8, MIR4716, GGCT, RRP12, ZBTB5, SF3B3, DDIT4, ZNF510,
MATR3, ZBTB49, KEAP1, WDR3, LYRM4, POLR1E, DNAJC9, CHRAC1, DCTPP1, DIMT1, SFXN2, SNORD43, PPP1R14B, ZBTB37, BAGE4, PHF14, KNTC1, ZMPSTE24, TMEM185B, SLC25A37, GEMIN8, MTPAP, RRP15, PCBP1-AS1, ELOB,
COG4, PTEN, SRRD, PTRH2, INSIG1, KLHL17, PALB2, DYRK3, SKIC3, AGAP3, ATR, MLXIP, SLC11A2, BICD2, SFT2D3, DNAJC2, MIR130B, MRPL42, TRAF7, PKNOX1, SNRPF, GTPBP4, UBAP2, ZNF485, FBL,
SNORA50C, POGK, GOLGA5, MED11, ZNF487, SERBP1, PIGW, RMI1, GADD45A, TIGD5, ATXN2L, NAGLU, ZCCHC17, PNPT1, DCAF4, CIRBP, SLC39A13, TRAPPC6A, UBE2F, RTF1, SNORA7A, BUD23, GEMIN4, LOC100507557, MSTO2P,
RAD50, MAD2L1BP, PPID, RRP1B, ZBTB24, NOCT, YBX3, PLEKHG4, DCLRE1B, MIX23, EPB41L4A-AS1, MRPL18, PIGY, CNST, WASL, IBA57, NCOA7, CCT7, DTL, DUS3L, KHDRBS1, PDCD2, TIAL1, FIS1, USP1,
SNRNP25, EPM2A, NUDT3, RPS29, THG1L, DMTF1, CYP51A1, POLD2, MPDU1, TMEM69, ZFP36L2, ICAM5, TASOR2, RPL23A, TYW1B, CYREN, RAD54L, RSRC2, LOC728739, SNORD60, MIR3667HG, ZRANB3, GPALPP1, SNRPG, RAD23B,
TAF5L, USO1, RPS2, SLC25A13, BAGE2, MRPL27, MICAL2, UTP6, PEX3, ATRIP, NDUFB9, SLC20A2, NUP54, ODR4, KLF6, POC1A, TBCE, SRRT, IPO13, GATAD1, BRD9, PRORP, EIF2S1, CLCC1, MRPL21,
CYB5D1, SPIN3, ERCC6L2-AS1, POU2F1, SASS6, SLC39A3, HNRNPR, EEF1A1, NDUFAF4, CAMTA1, LSM3, KPNA3, HSF2BP, MAPKAPK3, MIR4738, ZNF2, KLF16, SNORD55, DUS2, CEBPB, CCDC47, MDM4, TMPPE, SAFB, SNHG20,
UBP1, REV3L, BHLHE40, EEA1, TMEM222, SNRNP70, RPS8, TMEM14C, PGBD4, RBPJ, CRLS1, VTA1, CTPS1, MTF1, EME2, P4HB, USP3, NUP210, OAF, RSBN1, MCM3AP, TMED7, UTP25, RPS7, VPS28,
KLC4, AGO3, TBCK, NKIRAS1, GRPEL1, MALAT1, SYCP2L, ATPSCKMT, GYPC, ZC3H8, HNRNPA1, BRIX1, ERLIN1, RPS3A, VPS36, SNHG9, QTRT2, FASN, LOC93622, DDX41, LTAP1, DIDO1, SYNCRIP, FANCA, CLYBL,
ERCC5, RHOQ, SNORD45A, PTPN23, UBQLN4, TAF1B, GALNT11, MIR1282, DERL3, HINT1, AKAP11, MIR4750, FNDC3B, METTL23, DTWD1, CCDC163, NUP98, MARCHF8, PPAN, UQCC2, POLG2, JAGN1, EME1, STK40, C15orf40,
MAP4K1, HSPBAP1, TM9SF4, SCAMP3, PSMD14, TRMT13, TMEM68, GET4, THRAP3, MIR3913-2, BIRC5, LIN54, MARCHF6, MAK16, RBM3, NFXL1, AMN1, SRSF11, ENOSF1, TAF12, SNORD45C, IRF2BP2, CHCHD2, PRPF40A, FLJ42351,
DANCR, PBLD, SLC39A1, CDC14A, DPP7, IMPDH2, ZNF3, BAZ1A, PSMG1, SMYD5, VRK2, KLF9, UBAC1, SCAF8, CEP95, NFIA, STMP1, SFT2D2, KRIT1, RLF, HSPD1, SCARNA16, PPP1R15B, C11ORF48, TOMM5,
PCNP, CENPH, TMEM33, QTRT1, PARP3, PIGU, C1orf122, EIF3K, KLF11, HMGB2, UQCRQ, MITF, SKIDA1, MCCC2, MRPS15, MRPL17, RSPH3, NRAS, BMPR1A, CBX5, DDX59, URB2, PA2G4P4, TBL2, ZNF785,
NUP35, KIAA0586, AGPS, ETV6, SH3YL1, PDCD6IP, GOPC, RRP8, AP1AR, RFT1, DDB1, CYCS, SNHG29, NME1, ADO, CENPP, AFMID, ANKRA2, MIR3917, EBNA1BP2, ABCA17P, THBD, SRD5A3, LOC100506023, MCUR1,
WEE1, ENO1, PDAP1, HSPB9, SEC23IP, SNORD12C, RPRD1B, EMC1, MIR200C, MAPKAPK5-AS1, SKP2, DIS3, RO60, PAN3-AS1, RHOG, NOL8, DDIT3, ARL2, CD63, SLC25A19, ATP5MK, MRPL12, ULK3, PPP4R3B, THNSL1,
C1QBP, ZNF121, MTX2, IMPACT, SDF4, TRIAP1, SLC35A4, GARS1, SLC38A2, RPS26, ESCO1, ATF5, KTI12, ZNF644, CRELD1, ZNF815P, SLC2A4, UQCRH, NSUN6, HLTF, LRRC8B, PAPSS1, ELOA, RRP1, PTCD2,
PRPF3, POLR1A, TMEM209, PMS2P1, ACTMAP, EIF2A, HCG11, PSMB10, DGLUCY, PPIL4, KRI1, SETD6, XPO6, ATAD3B, CAMKK2, ACP1, ABHD5, RPL26, CSTF2T, PTPN7, ZC2HC1C, LRRC61, RHBDD3, CUL1, ATP5ME,
NDUFB11, ETF1, DHX33, NUP214, RAB35, ANKS3, CSTF3, RPL37, PDIA5, RPL24, PHB1, GSTP1, TNIP2, RPL21, AHI1, XRCC2, ATAD3A, RAB4A, ZFX, CAMLG, MRPL2, TAF4B, SEH1L, KHDC4, HDLBP,
ERP29, EIF3E, NR1D2, TBK1, RPL32, PUS7, URGCP, ALDH1L2, RANBP2, SGSM2, NUDC, HMOX2, EXOSC3, PYCR3, EARS2, ARSK, ZNF593, GCFC2, CEP63, PA2G4, L2HGDH, EWSR1, TRAF3IP2-AS1, DPH6, C6orf120,
UBE2Q1, UMPS, EIF3M, GAR1, RPL18, TOMM34, UBAP2L, ZNF787, DYNC2I2, ACTR3C, WDR27, MIR3918, DDI2, TOP1MT, EIF4A2, SGMS1, ISCA1, EHD1, LSM7, AUP1, H2AC8, LOC100270746, CLK2, PCF11, ERCC8,
NSA2, NSMCE1, FARSB, BBLN, LCMT2, MRPL45P2, ELOVL6, GFM2, RIOX2, NIT1, METTL21A, DCTD, TRMT10C, TRAPPC3, IRAK1, MRPS30, MCRS1, C8orf82, BIRC6, ZNF767P, SARAF, SSNA1, IPO7, RPL22L1, ARL1,
NME6, KLHDC10, MRM1, MDH2, CSDE1, TIPARP, RFC4, ADNP, TIPARP-AS1, PLK1, ZYG11A, CARD9, MAP4, MCRIP2, NUP62, RPL36, ATP6V1A, RIOK2, PPP2R3B, MIR636, GRPEL2, GUK1, CFAP57, G0S2, NOL7,
R3HDM1, DNAJB12, USP9X, DCUN1D5, SSRP1, METTL3, AP3S1, STX4, MBD3, NIP7, PSMG4, MRM3, DNAJC30, TRA2B, CHEK2, TRIP6, RMND1, PIEZO1, CHMP5, WTAP, IFRD2, CENPM, MAD2L1, FMC1, GEMIN7,
MTHFR, SNHG32, PPIG, ZHX1-C8orf76, MRPS16, EPM2AIP1, RPL3, DCTN6, ATP5MC2, ZNF189, SZRD1, AHCYL2, GORASP2, WRAP53, LIG3, PGAP2, ZBTB2, C2CD2L, UQCC3, STK25, DHX15, NSUN2, RPS11, NUDT1, PUM3,
TOMM70, HCFC1, IMP3, C1orf174, TRPC4AP, NAT10, SMPD4, UBAC2-AS1, TTC9C, DCAKD, EIF2B1, CLCN2, CYBRD1, TBC1D15, CREM, ESYT1, COA4, ZNF202, HTATSF1, CCDC191, SLC12A9, HDAC2, SF3A3, PPIA, PDCL3,
MRPL32, FUBP3, PTMA, STARD7, MIR3193, LDHB, XXYLT1, RPS6KA5, DPY30, FUBP1, ILF3, PDSS1, TRUB2, MIR1915HG, C2orf68, LSM5, MIR17HG, CENPL, RPL36A-HNRNPH2, SMS, CD55, NBN, BAGE5, TP53, ZBTB35,
SHLD2, GTF3C2, STYXL1, MAP2K5, BOLA3, CA5BP1, POLR3D, RPL31, THAP7-AS1, LENG8, NKTR, MMACHC, EXOSC7, RPL22, UCKL1, PTBP3, FAM13A, PANK3, PC, SNORA61, SLC38A1, TLE3, CTCF, ANKRD12, BDP1,
ZNF771, PRDM10, MIR760, DNAAF8, NUDCD1, TMED7-TICAM2, FHIT, POLR1H, SNAPC5, IQCH, NOM1, CHCHD4, CMSS1, RLIG1, PTBP1, FOXK1, RNASEH1, TMEM116, COX5A, SNORD68, MZT2B, GMEB2, USP48, TFAM, CLCN7,
MRPL3, TBC1D22A, TPK1, SPEN-AS1, FAM20B, MATCAP2, IREB2, WDR89, REPIN1, CENPT, MANBAL, ADCK1, LUC7L3, TRMT61B, SLC18B1, EPRS1, LOC648691, ZNF621, ZNF263, JMJD4, EMG1, NFE2L2, SLC19A2, GTPBP10, NCR3LG1,
ALDOC, ATAD1, KDM1A, SFSWAP, ADK, BTF3, BTBD19, TNFRSF10A-DT, RPS16, THADA, HSP90B1, ST3GAL3, PIM3, ZMYND8, ANKRD50, ZNF800, UBE2G2, ARMC10, PISD, AKAP1, GTF3C4, WDR36, LUC7L2, FOSL2, PCID2,
RPL35A, CPSF1, TTC33, NAP1L4, METAP1, LOC644656, BABAM2, RRM2B, SNORD48, CHMP4C, KCTD5, CASS4, VWDE, ZHX1, POLR3A, MUTYH, DNAJC11, SLC25A51, EIF2S3, LINC00200, ARHGDIA, DLAT, FBXW8, EEF1E1-BLOC1S5, RPL7,
ST7, NFYC, CEP85, HMGN4, PTPN2, PRMT3, NUDT6, MIAT, SRSF6, POLR3G, RPS19, ANGEL1, ZNF280C, ZNF292, G6PC3, GABPA, CELSR3, BUD31, LONP1, VDAC2, NDUFAF6, NOL11, CCDC180, TMEM187, GP1BB,
CCNB1, B3GALT4, RWDD1, DHX34, MICALL2, HAPSTR1, DUSP28, PYCR2, ZNF74, HYOU1, KATNA1, RPS10, KIF9, PRKAR1B, MEX3C, STMN1, PDE3B, ANKRD28, KLHDC4, MAZ, ATL2, BRWD1, IMMP2L, NOL12, GNG5,
RNF166, AZIN1, CALU, LRSAM1, TUBB4B, SRP72, NUCKS1, MRFAP1, WDR5B, MECR, NABP1, ASPSCR1, MARS1, MICOS10-NBL1, CCDC59, ELP3, NDUFC1, POLR1G, DGCR2, PSME3, CNPY3, TRMO, DHCR7, SMIM20, BAG1,
UBXN8, ZKSCAN2, SKA3, UCHL3, SNORA24, TBC1D17, NOL10, FAU, NIFK, TMA16, TM4SF19, DRC8, MON1A, ZNF749, SRF, LOC100630918, ZC3H10, RBM10, SLC39A14, SMIM10, TSEN2, TUFM, NTMT1, ANP32B, TPR,
PABPC1, SETDB1, EEF1B2, DGCR6L, COQ4, TMEM147, OSER1, HSP90AB1, THAP7, UBE2S, SREBF2, RANBP9, ZNF518A, CCDC107, TCEA1, CHTF8, METAP2, BAZ1B, BLOC1S3, MIR301B, MDN1, VPS18, RHOA, MMAB, HSPA9,
FASTKD1, URB1, SNX5, HNRNPA3, WDR6, H2AZ2, VMP1, TXLNA, H4C8, DNAAF5, ZNF747, TENT4A, RNMT, HES6, FLAD1, ATL3, CHD9, ESYT2, USP32, RPAIN, PPIH, SAGE1, GTPBP2, FAM3C, SCAF11,
MRPL20, RPLP2, SNORD50A, TMEM17, PKP4, THUMPD2, RAD17, UBE2T, SEPTIN7, KIAA1143, PFKP, H2BC15, ZNF239, TIPE1, ELP6, TRMT11, CCDC18, SMIM12, WDR12, PSMA1, MFSD11, MRPS33, CARNMT1, NOC4L, MIR1915,
SOD1, CATSPERD, FRAT2, ATP5PB, KIFC3, PAIP1, NUMBL, SNORA64, PRICKLE3, EPOP, XRCC6, MIR92B, WDR53, SNHG4, RPS23, AK2, DMAC2L, MEF2D, BKGD, RAD9A, HES1, DUSP11, DARS2, SCARNA2, FAM227B,
JOSD1, ENTR1, ECHDC1, MAP2K1, CTU1, GDI2, PPIL1, GNPDA1, NAA38, PTDSS1, LRWD1, GLOD4, TAGLN2, BRK1, LIN28B, OSGIN1, NEAT1, HNRNPA1P10, RPS20, TTC21B, SLC25A5, ALDH1B1, MBLAC2, PTCD3, NOP56,
USP20, EIF2B3, GPT2, UFD1, H2BC8, RPS6, PSMA2, FOXK2, UTP23, HLCS, SYNJ2, EXOSC2, DDX39A, MIR3618, ATM, UBIAD1, NAPEPLD, TIMM9, C6orf52, RGS5, TFAP4, SLC35B2, TBL3, UTP11, IGF2BP3,
NT5DC3, PPP2R3C, RABEPK, DCAF1, RBM26, GOLGA1, ISOC2, UBR5, PXT1, MINDY2, PAN3, HECTD3, VILL, RPL39, RNF145, RPL21P28, BCL2L11, RPL6, ZNF276, TBCC, SNX30, UBE2Q2P1, RRS1, H2BC26, PHF19,
TBC1D23, MGME1, MIR320A, SSR1, SMDT1, CTC1, FUS, H2AX, LARP1B, TTLL12, GABPB1, ELP2, AKR1A1, SNORD2, RPSA, GBA1LP, SNORD1C, MORF4L2, HACL1, MEAF6, RSU1, MRPL23, EFTUD2, HSPE1, H2AC25,
UBAC2, TRMT2A, ABCF3, TOMM20, DDX56, OR52A5, TMED1, LARP4, FBXO5, ARL6IP6, GNL3L, GCLC, BCLAF1, FLJ13224, SNORA6, COA1, ARF4, SEPT5-GP1BB, RBM15, C15orf61, FAM120AOS, TBX6, USP4, TUT1, RBBP4,
PSAT1, ARMC5, SLC6A9, CLUH, GIN1, ERI1, WRN, DYM, CCT3, TIMM13, PMPCA, SCO2, XPO1, IPO4, TTC19, TIMM44, TNFAIP3, SIKE1, C9orf43, ATF6, PAXBP1, VPS9D1, ASIC4, PDXK, HIRIP3,
MAP1S, USP24, BAGE3, RAB34, AFG2A, JARID2, TSN, STX2, SLC7A5P1, EIF1, TMEM43, B3GALT6, MRPL43, DDX18, TRIB1, KIAA0319L, RBM4, RNF149, LOC652276, ARPC5L, PINX1, SERPINF1, CBX3P2, ZBTB40, CCDC174,
EIF1AX, TRIM65, PAPOLA, RMRP, FUNDC2, TSC22D1, IPO11, SEPTIN11, ADIRF, ABCA3, THUMPD3, ING3, ABCB10, BRCA2, AQP10, SHARPIN, EPC1, OXSR1, AHSA1, RPL10A, UTP4, GATC, PAICS, SCD, MTHFD1,
SNORA3A, HBQ1, NADK, HNRNPA2B1, SDHD, YWHAH-AS1, RPL14, HPS5, UNK, BORA, RDH10, RBM39, SLC39A8, NPM1, SMARCA4, SBDSP1, ISG20L2, TMEM248, SLC30A5, RPL38, SDAD1, SLC7A11, URB1-DT, RBFA, NOB1,
ESS2, TSGA10, OSGEP, BCL2L13, MACROD1, SLC38A5, PTGR2, DNAJC9-AS1, PER2, KIF20A, GPBP1, TWNK, CBX3, CARS1, YWHAH, SNORD65, MTX1, TOMM6, NR1D1, PTRHD1, TYMS, XBP1, INTS7, SRSF2, SNORD59A,
SCFD1, ENOPH1, ZFP91, HSPA5, AGPAT5, SNORD104, RITA1, SND1, DIABLO, TANGO6, SNAP29, STK4, EIF5A2, SAPCD2, M6PR, CLN6, DNTTIP2, HDDC2, SACK1A, GALNT7, GTF3A, RBM38, PLEKHF2, ZNF195, GNB1L,
TPRA1, OXNAD1, METTL25, H4C4, ABHD18, SLC60A2, CCT6A2P, PSMD9, RIOK1, RPL12, ST7-AS1, MRPS21, CHCHD10, SLBP, SLC16A1, BCR, TMEM267, PRPF38B, ZNF367, NDUFB2, NFE2L1, ATP5MC1, DHRS12, SPPL2B, UBFD1,
RFC3, METTL2B, MAX, CCT5, PTP4A2, REXO4, EIF3J, POLR2I, LMNB1, CIRBP-AS1, VAPA, STT3A, RABGGTB, PFAS, SLC27A4, SNAI1, AP3M1, ATIC, MRPL45, AVL9, GLUD1, DDX10, SAYSD1, SDF2L1, COMMD10,
SLC6A6, RNF7, DDX20, BTD, CCNDBP1, PARL, OGT, DCPH1, AKT1S1, GTF2H3, HMBS, SIRT1, SNRPA, GABPB2, LOC728743, RPL15, CLTC, TMEM258, WDR4, B3GALNT2, THAP9, TMEM9B, NME3, ENDOG, TIMM8A,
KIAA1958, C10orf95, TIMM17A, SNORD101, SIRT5, ELAC2, ACTL8, XPNPEP3, FAM174C, SNX8, RPL7L1, SON, RCL1, PVT1, SNORA70, PRPF6, TMCO1, RGS10, MVK, ZNF589, CLCN6, EEF1E1, PUF60, GGA1, TBC1D24,
KCTD15, SEPTIN2, ZNF580, ACY1, MIR1204, RSL24D1, CDV3, NUP88, BYSL, SFXN4, ILK, PDE7A, LRRC58, SSBP1, TBC1D5, PNRC2, RPS25, ZNF598, FLJ21408, WBP4, PRDM15, CALM2, BANF1, NUP155, LOC388553,
DNAAF10, HSF1, TOE1, DXO, DPH5, YPEL1, SMARCAD1, CLEC11A, MIR1306, SLC3A2, SNORD24, TKFC, RPA2, GPBP1L1, TSACC, NANP, RPUSD2, LPXN, SNHG7, ERLIN2, DHX29, HNRNPUL1, SEPHS2, UTP14A, LOC100506083,
SRRM2, POLR3E, ITFG2, NUP153, NLE1, TEAD3, NOL6, MIR611, ARV1, TMEM183A, EIF4G1, MIR425, EXOSC8, FAM120A, PRDM10-DT, ANAPC5, SCN9A, SNORA16A, ZNF143, HERPUD2, SNORA80B, GOLGA4, MORC2, PPIL2, MCEE,
LOC100499484, NUP42, MAEA, PQBP1, SFPQ, SLC49A4, KARS1, SLC30A1, C1orf159, POLR1B, TMEM131L, SACK1H, ATF4, ANAPC10, PSMB3, PSMC4, MBTD1, SNORD54, MNT, KLHL21, MICOS13, TMEM167B, VTRNA2-1, LOC150776, CCDC86,
TMEM18, TRMT6, FNBP4, CRACR2A, PRP4K, PCNA-AS1, RTL10, GNL2, EIF2B4, MSTO1, SAE1, ARMC6, ZSCAN25, HM13, SF3A2, EIF3D, ZC3H15, PRMT1, CDCA8, LNP1, DNAAF2, MRTO4, SMARCC1, ZNHIT6, RBM12,
QKI, DNAAF19, GGNBP2, TMEM64, MBD6, TXN, ZNF655, NXT1, CCL25, LOC647323, TCTA, RPL41, NECAP2, KMT2E, SNORD27, HNRNPU, POP7, PNMT, PPRC1, ZNF496, EIF4E2, PLEKHJ1, PRKDC, AMPD2, XYLB,
XRN2, SLC25A38, YDJC, EIF1AD, PHPT1, HNRNPH1, DMAC1, RBM18, MRPS35, DCAF11, MLST8, SGTA, PHF10, RALGDS, CFAP68, SLC7A5P2, VIPAS39, STOM, CBFA2T3, E2F5, SLC20A1, PDE12, PACRGL, IFT38, FAF1,
CISD2, WRNIP1, H2AZ1, DEPDC5, TIGD1, SLC25A16, SNHG3, RFESD, FPGS, LZTR1, PPM1G, AURKA, DUSP12, PHF5A, CCNB1IP1, ARL4A, DCLRE1C, USP2, ANAPC2, KLLN, DHX9, RPS24, USP16, TFB1M, SLC2A1,
TRNAU1AP, CDC42EP1, METTL13, DESI1, YKT6, CCT6A, AIRIM, HMGN2, PRRC2C, TBL1X, CAPZB, YME1L1, MIR2861, BRD8, NUTF2, PAN2, BMS1, CACYBP, MIR3684, BLOC1S6, HMBOX1, SNHG15, CSTF1, MIEF1, FUT2BP,
KIF2A, TRIT1, NOLC1, ST7L, NDUFAF3, LOC100507501, TAF1D, COX20, ZC3H6, SIAH2, IDUA, POLE4, NUP205, POLR1F, RNPS1, TAB1, TFR2, VEGFA, PDIA4, MIR191, REXO2, POU6F1, PI4KA, SLC25A40, ATP5F1B,
SNHG10, ZNF146, RPL4, GDF9, PAFAH2, ANAPC7, MIMS1, BUB1B, LAGE3, SNORD26, TGIF2, CILP, CCNT1, PPA1, RSRC1, FOXN2, RPL27A, RPS28, FOXP4, RPUSD4, HPD, ZWILCH, SLC9B2, BLZF1, UGDH,
U2SURP, NMT1, U2AF1, ACAP3, TMEM138, VPS26C, SNORA14B, DBF4, PYCR1, DNAJB9, SETD9, KCNK5, SNHG1, C9orf78, NDUFAF7, HEXD, ATG5, QSER1, KICS2, PEMT, ST13, EIF6, AURKAIP1, COPZ1, PURG,
PIBF1, ABCF2, CANX, FDXACB1, MRPL1, IGF2BP1, TUBA1C, SNRPA1, GFM1, USP15, SLC13A3, HSCB, SNORD49B, KCNH4, NARS1, SAMD10, ZNF497, H2AC15, CENPO, SNORA71D, EXOSC5, MRPS34, TGIF2-RAB5IF, COX18, PDZD8,
SLC25A6, FAM216A, ZNRF2, INHBE, C19orf48P, HMGA1, ALDH4A1, PUM1, LOC100288842, ATXN7L2, MBNL1, PAFAH1B2, SUPT16H, GTF2A1, ADAT2, HNRNPF, CKS1B, TNFRSF10A, INO80E, UTP18, LAMTOR5, BCKDHA, GTF3C6, MRM2, CCNF,
CRYBB2P1, SNHG8, RSAD1, SEC61B, HNRNPDL, PINK1, JMJD6, FARS2, NQO1, TIMM10, TATDN2, ZNF566, PRAME, RFX3, MTRFR, CTSC, TNFRSF8, INTS1, ACAD9, PRADC1, SCARB1, LOC100272217, COX10, TMEM183BP, NUF2,
PAM16, RNU6ATAC, KIF15, IMMT, HTRA2, NUP107, MIR3153, HSPB1, NAA50, PDCD6, AP4B1, ZFAT, CAPZA1, CD164, NCBP1, TK1, WDR77, USP14, GPHN, ZNFX1, ERCC6L2, LSM4, RPS21, DDX51, NSUN5,
ANLN, HCG18, RANBP1, DPH3, DBP, EIF4E, CNDP2, DPH2, MICOS10, ITPR1, KLF10, PRMT2IP, NAA35, DYNLT2, COG8, MTHFD1L, LYAR, POLR2H, NUFIP1, PRKACB, IL4I1, S100PBP, TTC41P, PDE8A, DUS4L,
ALG5, ABCB8, WDR74, KAT2A, MIR632, CSNK1E, ZNF33B, COG5, MIR4754, TMEM168, MRPL52, RIDA, UBE3C, XPO5, ZDHHC3, KPNA4, SMC1A, TMEM87A, RAP2B, MTREX, ODC1, UBTD1, TMEM97, TNPO2, UTP15,
EP400P1, SUMF1, SNORD35B, ARHGAP11A, SAFB2, MIR3652, LCORL, SEC14L1, CKS2, DAZAP1, MARCHF7, NUDCD2, PRPF19, COXFA4, HERPUD1, EBAG9, PLK3, SH2B3, APBB3, CSNK2A1, LOC100289230, HEATR1, PURB, MGA, POLR3H,
ZNF280D, IGHMBP2, RMP64, DENR, NCBP2, MCM2, MPHOSPH10, E2F3, KDM3A, PSMD7, NACA, DDX31, SNRPC, PPARGC1B, FBXW2, TMED5, TXNRD2, TIMM22, TMCO6, CNBP, CAGE1, ABHD17B, PHLDA2, USP6NL, DDX28,
CCNE2, MAP2K7, ATG12, SLC12A2, HMGB1, MIF, BNIP1, EIF2B5, SLC25A10, MIR3651, ZFP69B, NME1-NME2, RPS12, DCAF13, RPIA, ZZZ3, UBE2F-SCLY, MRPL57, NDUFA7, AIMP2, RRP9, RPL10, SNORA17A, SHMT2, ZBTB10,
METTL8, UBE2V2, ILF2, INO80C, MEMO1, GRK4, ANKRD11, APEX1, YWHAG, DCTN5, SCARNA13, SLX9, ACOT7, RPL18A, TRIP13, OLMALINC, POR, COA6, THOC6, STEAP3, GRK6, LOC100289361, HNRNPAB, SLC25A33, CWC25,
SNORD50B, TXNDC12, ZFP91-CNTF, DHDDS, MMAA, ORMDL1, DRC9, MED22, PMS1, SLC35F2, GNB1, RPL13, CDC45, PRDX4, MTHFD2L, EIF4B, NFX1, PHIP, GGACT, RIF1, EMC7, TPD52L2, SNRNP40, UFC1, DTYMK,
RPL11, POM121, STT3B, EEF1AKMT1, ALG2, CDKN2D, SNORD25, RPS13, LIPC, ACTB, PCM1, SYNGAP1, TARS1, B4GALT3, SNORD28, TSLIG2, MCM7, PSPH, RPP25, TGS1, TELO2, CARF, LOC728752, POC5, LOC153684,
ULBP1, CDC26, NOP16, NDUFS1, PDF, DHRS13, NRF1, SNORA9, AEN, CDC73, UCHL5, UBA52, KLHL18, UBE2K, CCDC9, GUSB, RPS15A, SLC37A4, STC2, UFSP1, TRAPPC4, CCDC126, PSRC1, THAP5, EZH2,
RPP40, PNISR, METTL26, ADAR, TFB2M, SNORD77, HNRNPUL2-BSCL2, MRPL40, SPTY2D1, SDE2, GOLIM4, MAF1, JKAMP, GAS5, CFAP20, XPOT, AKAP8, MIR4651, INTS9, PDIK1L, TFRC, KLHL22, EEF1AKMT3, SNHG5, RRN3,
WDR75, CNOT8, RBM14-RBM4, MTCH2, CAHM, ATF1, VCP, UBALD1, UBE2N, BZW2, RAD23A, FANCF, CUTA, MYLK-AS1, EIF4EBP3, NTRK1, RPL30, INO80, MTIF2, CFAP410, ANKIB1, SNORA13, MLLT1, EIF4H, WDR33,
TSLIG1, YBX1, FARSA, ZNF142, PPAT, CFAP418, GPR176

Gene list: MYC_K562_hg19_6
